Larsen-like syndrome B3GAT3 type
Danio rerio, Alliance of Genome Resources disease annotations

A syndrome that is characterized by laxity, dislocations and contractures of the joints, short stature, foot deformities (e.g. clubfeet), broad tips of fingers and toes, short neck, dysmorphic facial features (hypertelorism, downslanting palpebral fissures, upturned nose with anteverted nares, high arched palate) and various cardiac malformations and has material basis in homozygous mutation in the B3GAT3 gene on chromosome 11q12.

Identifier: DOID:0080575
Synonyms: autosomal recessive Larsen syndrome; JDSCD; Larsen syndrome, recessive; Larsen syndrome, recessive type; multiple joint dislocations, short stature, and craniofacial dysmorphism with or without congenital heart defects; multiple joint dislocations, short stature, craniofacial dysmorphism, and congenital heart defects
Parent terms: is a autosomal recessive disease; is a congenital heart disease; is a Larsen-Like Syndromes; is a Growth Disorders; is a Craniofacial Abnormalities
Evidence codes: IEA electronic annotation

Associated genes (1):
- b3gat3 (beta-1,3-glucuronyltransferase 3 (glucuronosyltransferase I)): implicated via orthology, IEA based on B3GAT3 (Hsa)
